CD4 T cells, NA
Homo sapiens, singleCellBase

Subtypes: CD4 activated fos-hi; CD4 activated fos-lo; CD4 memory T cells; CD4 pd1 double postive cells; CD4
Papers: Intra-and Inter-cellular Rewiring of Human Colon during Uicerative Colitis
Tissue: NA

Markers, PMID 31348891 (42):
CD3D RPL32 AP000783.1 CD52 RPL41 RP11-403A21.2 RPS27 CD69 PRKC S100A4 IL32 MYBL1 CSF2 TMSB4X RPL21 IL23R RPS27A LTB RPS6 RPLP1 EIF1 RPL10 ANXA1 RPS4X ULBP2
CLIP4 IL22 SRGN CD40LG EEF1A1 CD2 IL2 IL17A TRAC TRBC2 CD3E LINC00892 RPLP2 RPS2 IL7R ARHGDIB RPL13

Markers, PMID 31348891 (44):
IL2, CD2, RPS27, RPL3, R, TRAC, RPLP2, S100A4, IL32, RPLP1, KLRB1, RPS2, RPL10, LTB, RPS15A, RPL13, RPL32, RPS6, RPL41, TMSB4X, CD3E, RPS4X, IL7R, RPL11, RPS19,
RPS12, EEF1A1, IL22, CD52, RPS25, RPS3A, RPS27A, RPL21, RPL15, ANXA1, RPL7, RP11-664D1.1, RPS18, RPL6, CD3D, TRBC2, ARHGDIB, RPS14, CXCR4

Markers, PMID 31348891 (41):
ARHGDIB, ARMH1, BLOC1S3, CCR7, CD3D, CD52, EEF1A1, LEF1, LINC00402, LINC00861, LTB, MDS2, RP11-664D1.1, RPL10, RPL11, RPL13, RPL13A, RPL18A, RPL19, RPL21, RPL27A, RPL3, RPL32, RPL41, RPLP1,
RPS12, RPS14, RPS18, RPS19, RPS2, RPS25, RPS27, RPS27A, RPS3, RPS3A, RPS4X, RPS6, SELL, TMSB4X, TRAC, TRBC2

Markers, PMID 31348891 (39):
- CD40LG (CD40 ligand)
- RP5-1028K7.2
- CD3D (CD3 delta subunit of T-cell receptor complex)
- TRAC (T cell receptor alpha constant)
- FBLN7 (fibulin 7)
- BCL11B (BCL11 transcription factor B)
- TOX2 (TOX high mobility group box family member 2)
- TOX (thymocyte selection associated high mobility group box)
- JAK3 (Janus kinase 3)
- RP11-279F6.3
- PVALB (parvalbumin)
- SIRPG (signal regulatory protein gamma)
- SRGN (serglycin)
- PYHIN1 (pyrin and HIN domain family member 1)
- ARMH1 (armadillo like helical domain containing 1)
- PDCD1 (programmed cell death 1)
- TIGIT (T cell immunoreceptor with Ig and ITIM domains)
- BA
- CXCR5 (C-X-C motif chemokine receptor 5)
- RP11-265P11.2
- ITM2A (integral membrane protein 2A)
- NMB (neuromedin B)
- RP11-455F5.5
- CD200 (CD200 molecule)
- TRBC2 (T cell receptor beta constant 2)
- TCF7 (transcription factor 7)
- MAL (mal, T cell differentiation protein (MAL blood group))
- CD52 (CD52 molecule)
- ARHGDIB (Rho GDP dissociation inhibitor beta)
- PTPN7 (protein tyrosine phosphatase non-receptor type 7)
- CCR7 (C-C motif chemokine receptor 7)
- LTB (lymphotoxin beta)
- ICOS (inducible T cell costimulator)
- BTLA (B and T lymphocyte associated)
- TBC1D4 (TBC1 domain family member 4)
- CHI3L2 (chitinase 3 like 2)
- LINC00892 (long independently transcribed non-coding RNA 892)
- NFATC1 (nuclear factor of activated T cells 1)
- PASK (PAS domain containing serine/threonine kinase)

Markers, PMID 31348891 (38):
AC013264.2 CD2 CD226 CD28 CD3D CD3E CD40LG CD5 CD52 CD6 CHRM3-AS2 CPA5 CTLA4 F5 FOXP3 ICOS IL17A IL2 IL22 IL26 IL32 IL7R KLRB1 LAIR2 LINC00861
LINC00892 LTB PDCD1 RP11-18H21.1 RP11-265P11.2 RP11-403A21.2 RP11-664D1.1 SLC4A10 SPOCK2 SUSD4 TRAC TRAT1 TRBC2
